microRNA set: AGO1
Species: Homo sapiens
Database: miEAA, NPInter precursor

microRNAs (5):
hsa-mir-26a-1, hsa-mir-30c-1, hsa-mir-320a, hsa-mir-421, hsa-mir-99a
